microRNA set: NONMMUG031634
Species: Mus musculus
Database: miEAA, NPInter mature

microRNAs (1):
- mmu-miR-384-3p
